# S-adenosyl-L-methionine transport

Organism: Homo sapiens
Source: Gene Ontology annotations
Aspect: biological process
Evidence codes: IMP mutant phenotype

The directed movement of S-adenosylmethionine, S-(5'-adenosyl)-L-methionine, an important intermediate in one-carbon metabolism, into, out of or within a cell, or between cells, by means of some agent such as a transporter or pore.

Genes annotated directly (1):
- SLC25A26 (solute carrier family 25 member 26): involved in, IMP PMID:14674884

Identifier: GO:0015805
Synonyms: S-adenosyl methionine transport; S-adenosylmethionine transport; SAM transport
Parent terms: is a sulfur compound transport
Child terms with annotated genes: S-adenosyl-L-methionine transmembrane transport (1)
